Disease: orofaciodigital syndrome I
Species: Mus musculus
Database: Rat Genome Database disease ontology annotations
Description: An orofaciodigital syndrome that is characterized by malformations of the face, oral cavity, and digits, has material basis in X-linked dominant inheritance of the OFD1 gene with lethality in males and is associated with polycystic kidney disease.
Identifier: DOID:0060316
Synonyms: OFD1; OFDS I; oral-facial-digital syndrome, type 1; oral facial digital syndrome, type I; orofaciodigital syndrome 1; orofaciodigital syndrome type1
Parent terms: is a X-linked dominant disease; is a orofaciodigital syndrome
Evidence codes: IAGP association of genotype and phenotype; ISO sequence orthology

Genes annotated directly (2):
- Tmem17 (transmembrane protein 17): ISO from ClinVar PMID:25741868
- Ofd1 (OFD1, centriole and centriolar satellite protein): IAGP from MouseDO; ISO from CTD; ISO from OMIM; 6 more
